fasciculation of sensory neuron axon
Drosophila melanogaster, Gene Ontology annotations

The collection of sensory neuron axons into a bundle of rods, known as a fascicle.

Identifier: GO:0097155
Parent terms: is a axonal fasciculation
Aspect: biological process
Evidence codes: IMP mutant phenotype

Genes annotated directly (1):
- Ptp69D (Protein tyrosine phosphatase 69D): involved in, IMP PMID:17164414
